Salmonella infection
Rattus norvegicus, miEAA, KEGG mature

microRNAs (28):
- rno-let-7a-5p
- rno-miR-1-3p
- rno-miR-124-3p
- rno-miR-133a-5p
- rno-miR-141-3p
- rno-miR-144-3p
- rno-miR-146a-5p
- rno-miR-151-5p
- rno-miR-15b-5p
- rno-miR-16-5p
- rno-miR-181c-5p
- rno-miR-18a-5p
- rno-miR-199a-5p
- rno-miR-200a-3p
- rno-miR-203a-3p
- rno-miR-21-5p
- rno-miR-24-3p
- rno-miR-27a-3p
- rno-miR-290
- rno-miR-29a-3p
- rno-miR-30c-1-3p
- rno-miR-344b-1-3p
- rno-miR-34a-5p
- rno-miR-350
- rno-miR-351-3p
- rno-miR-384-5p
- rno-miR-672-5p
- rno-miR-9a-5p
